Organism: Homo sapiens
Source: Enrichr library Rummagene kinases
Set type: gene sets mined from supplementary tables of open-access papers
Resource: https://rummagene.com/

Genes (30):
- ACTB (actin beta)
- ALDH1B1 (aldehyde dehydrogenase 1 family member B1)
- ARPP19 (cAMP regulated phosphoprotein 19)
- ATP2C1 (ATPase secretory pathway Ca2+ transporting 1)
- BANK1 (B cell scaffold protein with ankyrin repeats 1)
- CA2 (carbonic anhydrase 2)
- CFD (complement factor D)
- CTTN (cortactin)
- CYB561D2 (cytochrome b561 family member D2)
- E2F2 (E2F transcription factor 2)
- EPB41L3 (erythrocyte membrane protein band 4.1 like 3)
- GTF2H1 (general transcription factor IIH subunit 1)
- HSP90AB1 (heat shock protein 90 alpha family class B member 1)
- HSP90AB3P (heat shock protein 90 alpha family class B member 3, pseudogene)
- IQCK (IQ motif containing K)
- LDHB (lactate dehydrogenase B)
- MRPS15 (mitochondrial ribosomal protein S15)
- NEDD4L (NEDD4 like E3 ubiquitin protein ligase)
- NF1 (neurofibromin 1)
- PDGFRB (platelet derived growth factor receptor beta)
- PDLIM4 (PDZ and LIM domain 4)
- PER1 (period circadian regulator 1)
- PIK3CG (phosphatidylinositol-4,5-bisphosphate 3-kinase catalytic subunit gamma)
- PNMT (phenylethanolamine N-methyltransferase)
- SNRPB (small nuclear ribonucleoprotein polypeptides B and B1)
- TACR2 (tachykinin receptor 2)
- TBL1X (transducin beta like 1 X-linked)
- TBL1Y (transducin beta like 1 Y-linked)
- TPD52 (tumor protein D52)
- USP16 (ubiquitin specific peptidase 16)

Gene list: PMC6021240-oncotarget-09-27605-s009.xlsx-Sheet1-MYLK MYLK
Study: PMC6021240
